Relations of Homo sapiens ESF1 in curated interaction databases, through Pathway Commons

ESF1 interacts with AATF (BioGRID) [PMID 26344197]; ABT1 (BioGRID) [PMID 33961781]; ACTC1 (BioGRID) [PMID 30890647]; ADAM19 (BIND/IntAct) [PMID 12463424]; ADAMTS1 (BioGRID) [PMID 33961781]; AFF4 (BioGRID) [PMID 35831314]; AHSG (BIND) [PMID 12463424]; AKR7L (BioGRID) [PMID 33961781]; ANAPC15 (BioGRID) [PMID 33961781]; ANKRD50 (BioGRID) [PMID 33961781]; AP3S1 (BioGRID) [PMID 35831314]; ARL3 (IntAct/BioGRID) [PMID 27173435]; ARL4D (BioGRID) [PMID 35844135]; ARL6IP4 (BioGRID) [PMID 35831314]; BAP1 (BioGRID) [PMID 35446349]; BRD4 (BioGRID) [PMID 32416067]; CALR (BioGRID) [PMID 35831314]; CAVIN1 (BioGRID) [PMID 35831314]; CBX3 (BioGRID) [PMID 34079125]; CBX6 (IntAct) [PMID 21282530]; CDC14B (IntAct/BioGRID) [PMID 27880917]; CDK11A (BioGRID) [PMID 36736316]; CDK11B (BioGRID) [PMID 36736316]; CDK2AP1 (IntAct/BioGRID) [PMID 26496610]; CDK8 (IntAct/BioGRID) [PMID 29568061].
ESF1 interacts with CENPA (BioGRID) [PMID 34079125]; CFAP141 (BioGRID) [PMID 33961781]; CHCHD1 (BioGRID) [PMID 32877691]; CIT (BioGRID) [PMID 31586073]; COIL (BioGRID) [PMID 34079125]; COL8A1 (BioGRID) [PMID 33961781]; CSNK2A1 (BioGRID) [PMID 35271311, 36736316]; CSNK2B (BioGRID) [PMID 35271311]; CYCS (BioGRID) [PMID 33961781]; DDX18 (BioGRID) [PMID 26344197]; DDX23 (BioGRID) [PMID 34079125]; DDX47 (BioGRID) [PMID 35271311]; DDX52 (BioGRID) [PMID 26344197]; DHX40 (BioGRID) [PMID 34079125]; DNAJC17 (BioGRID) [PMID 33957083]; DNAJC9 (BioGRID) [PMID 33957083]; EHHADH (BioGRID) [PMID 33961781]; EIF4A3 (BioGRID) [PMID 29395067]; ESR1 (IntAct/BioGRID) [PMID 31527615]; ESR2 (BioGRID) [PMID 29509190]; EZH1 (BioGRID) [PMID 33961781]; FAM107B (BioGRID) [PMID 33961781]; FBL (IntAct/BioGRID) [PMID 29568061, 34079125]; FBXO7 (IntAct/BioGRID) [PMID 26496610]; FGFBP1 (BioGRID) [PMID 33961781].
ESF1 interacts with FOS (IntAct) [PMID 20195357]; FOXA1 (BioGRID) [PMID 27926873]; GAGE2D (BioGRID) [PMID 33961781]; GAGE8 (BioGRID) [PMID 33961781]; GAR1 (IntAct/BioGRID) [PMID 26496610]; GLDC (BioGRID) [PMID 34244482]; GNL2 (BioGRID) [PMID 33961781]; GTF2F2 (IntAct) [PMID 20195357]; H2AJ (BioGRID) [PMID 33961781]; H2BC10 (BioGRID) [PMID 34079125]; H2BC4 (BioGRID) [PMID 34079125]; H2BC6 (BioGRID) [PMID 34079125]; H2BC7 (BioGRID) [PMID 34079125]; H2BC8 (BioGRID) [PMID 34079125]; H2BC9 (IntAct/BioGRID) [PMID 30021884]; H3C13 (BioGRID) [PMID 29104064]; H3C14 (BioGRID) [PMID 29104064]; H3C15 (BioGRID) [PMID 29104064]; HNRNPU (IntAct/BioGRID) [PMID 26496610]; HTATSF1 (BioGRID) [PMID 35831314]; IFI16 (BioGRID) [PMID 25693804]; IFI27L1 (BioGRID) [PMID 33961781]; IFI6 (BioGRID) [PMID 33961781]; ITPKB (IntAct/BioGRID) [PMID 26496610]; JPH3 (BioGRID) [PMID 33961781].
ESF1 interacts with KPNA1 (BioGRID) [PMID 35271311]; KRTAP19-7 (BioGRID) [PMID 33961781]; LBH (BioGRID) [PMID 33961781]; LINC02910 (BioGRID) [PMID 33961781]; MECP2 (IntAct/BioGRID) [PMID 28514442]; MFAP1 (BioGRID) [PMID 35831314]; MPHOSPH10 (BioGRID) [PMID 26344197]; MYC (BioGRID) [PMID 29467282, 35013218, 36424410]; MYCN (BioGRID) [PMID 35013218]; NAA40 (BioGRID) [PMID 33916271]; NGDN (BioGRID) [PMID 33961781]; NIFK (BioGRID) [PMID 34079125]; NOP56 (BioGRID) [PMID 34079125]; NOP58 (BioGRID) [PMID 26344197]; NPM1 (BioGRID) [PMID 33961781]; NR3C1 (BioGRID) [PMID 31182584]; NR4A1 (IntAct) [PMID 20195357]; NSDHL (BioGRID) [PMID 35831314]; NUP50 (BioGRID) [PMID 34079125]; NXF1 (BioGRID) [PMID 22658674, 29395067]; PARP1 (BioGRID) [PMID 34079125]; PCBP1 (BioGRID) [PMID 27684187]; PEA15 (BioGRID) [PMID 33961781]; PEBP1 (BioGRID) [PMID 31536960]; PES1 (BioGRID) [PMID 35831314].
ESF1 interacts with POLR1E (BioGRID) [PMID 34079125]; POLR1G (BioGRID) [PMID 34079125]; PRC1 (BioGRID) [PMID 31586073]; PSENEN (BioGRID) [PMID 33961781]; PUM3 (BioGRID) [PMID 26344197]; RARA (BioGRID) [PMID 33961781]; RIOK1 (BioGRID) [PMID 21081503]; RNF145 (BioGRID) [PMID 33961781]; RNF2 (BioGRID) [PMID 24457600]; RNPS1 (BioGRID) [PMID 33961781]; RPL27 (BioGRID) [PMID 35831314]; RPL31 (BioGRID) [PMID 34079125]; RPS11 (BioGRID) [PMID 35271311]; RPS24 (BioGRID) [PMID 34079125]; RPS6 (IntAct/BioGRID) [PMID 29568061, 34079125]; RPS8 (BioGRID) [PMID 33961781]; RPSA2 (BioGRID) [PMID 33961781]; RRP1B (IntAct) [PMID 20926688]; RUSF1 (BioGRID) [PMID 33961781]; SCD (BioGRID) [PMID 35831314]; SENP3 (BioGRID) [PMID 33961781]; SEPTIN7 (BioGRID) [PMID 26344197]; SERF2 (BioGRID) [PMID 33961781]; SH3BGRL (BioGRID) [PMID 33961781]; SIRT1 (BioGRID) [PMID 35831314].
ESF1 interacts with SIRT6 (BioGRID) [PMID 34244565]; SIRT7 (BioGRID) [PMID 22586326]; SLX4 (BioGRID) [PMID 37071664]; SMAD2 (IntAct) [PMID 20195357]; SMC5 (IntAct) [PMID 36373674]; SMURF2 (BioGRID) [PMID 23973329]; SNIP1 (BioGRID) [PMID 30404004]; SPCS1 (BioGRID) [PMID 33961781]; STAU1 (BioGRID) [PMID 30948266]; TCEAL7 (BioGRID) [PMID 33961781]; TMEM14B (BioGRID) [PMID 33961781]; TMSB4Y (BioGRID) [PMID 33961781]; TRIM67 (BioGRID) [PMID 36215168]; TUBA8 (BioGRID) [PMID 33961781]; UQCR11 (BioGRID) [PMID 33961781]; UTP3 (BioGRID) [PMID 26344197]; WDR26 (BioGRID) [PMID 35831314]; XRCC6 (BioGRID) [PMID 30585729]; ZBTB44 (BioGRID) [PMID 33961781]; ZMYND8 (IntAct/BioGRID) [PMID 26496610]; ZNF330 (BioGRID) [PMID 34079125]; ZRANB1 (BioGRID) [PMID 35944360].